WNT2
Homo sapiens, miEAA, miRTarBase mature

microRNAs (2):
- hsa-miR-181a-5p
- hsa-miR-199a-5p
